Organism: Danio rerio
Source: ZFIN single-gene phenotypes, by affected structure or process
Aspect: zebrafish anatomy

Genes whose perturbation gives this phenotype (1):
- cftr (CF transmembrane conductance regulator): (decreased amount) cftr<pd1049/pd1049> ZDB-PUB-150711-15

Phenotype: pancreatic centroacinar cell
A cuboidal epithelial cell that is continuous with the lining of intercalated ducts that drain the acinus. This cell type secretes a high pH solution to aid in activation of zymogens, and can differentiate into endocrine and exocrine pancreatic cell types.
Identifier: ZFA:0005740
Synonyms: CAC
Parent terms: is a anatomical entity; is a columnar/cuboidal epithelial cell; part of pancreatic acinar gland
